Organism: Homo sapiens
Source: Harmonizome dataset COMPARTMENTS Text-mining Protein Localization Evidence Scores
Set type: cellular component
Association: protein-cellular component associations from automated text-mining of biomedical literature
Measurement: association by text-mining

Genes (549):
CD79A, CD4, IL4, FCGR1A, NELFCD, CD40, FCGRT, IL2, ALB, IGHV3-30, FCGR2A, CD40LG, IL5, FOXP3, IL10, CD19, CD86, CTLA4, FCGR2B, TSPO, TNF, NBPF10, FCGR3A, RHD, CD5,
CD80, TBX21, CD52, AICDA, FCER2, CSF2, IGLV7-43, RHCE, TNFRSF1B, IL2RA, TRIAP1, CD276, TG, TLR9, EGFR, PDC, DSG1, IGHE, ERBB2, IFNA1, STAT6, PLA2R1, TGFB1, DSG3, IGHG2,
PDCL, IGHG4, GATA3, TNFSF13B, EPCAM, TLR7, CD58, IGHV3-9, TLR4, IL1B, IL6, C3, ICAM1, CD38, VIT, THY1, MYD88, MUSK, TNFRSF1A, LYZ, ACKR1, CSN1S1, TCHH, EPX, CD22,
MOG, CCL11, ERVW-1, CD69, HSPD1, IGHG1, ITGAL, SH2D1A, CDR2, ZBTB25, IL21, TLR2, B2M, LGALS7, BCR, TPO, MUC1, HLA-B, MS4A2, ITGAM, LTF, BTK, CR1, HLA-A, F8,
MBP, CD27, ALPG, ALPL, ALPP, LALBA, GSTA1, GSTA3, GSTA2, GSTA4, RNASE3, CRP, EPGN, CDR1, FUT8, CEACAM6, PTPRC, TF, STAT4, COL17A1, HLA-C, LRP4, PRSS3, IL1A, BCL6,
GLB1, GAD2, MPO, TSHR, FANCB, IGHV4-39, CD33, KRAS, FCER1A, TLR5, RAG2, PRTN3, CXCR5, TSLP, IL18, ITGA4, MST1R, TRAC, TNFRSF18, SLC3A2, TFRC, CCL17, C4A, CXCR3, FLNC,
CD70, GYPC, INS, APOH, HLA-DRB1, CCL3, NBPF8, CCL2, CD9, SRCIN1, CEACAM8, F9, CXCL10, IL17A, IL13, CD44, C5AR1, CACNA2D4, SELL, SERPINA2, RBP3, IFNG, CD180, CXCL9, SMUG1,
FASLG, CXCL13, CD72, TNFSF9, IL1RN, ONECUT3, CCR5, CD59, IGF1R, ALK, TNFSF4, PRF1, SELP, CD79B, IGLON5, HLA-DOB, AOC3, PPT2, C1S, LTA, SLC5A8, CD55, CFP, PLA2G1B, SLAMF9,
EMILIN3, ABHD8, PPIL6, TMEM121, SPINK1, IGHV5-51, DPT, IL23A, CCL24, MIF, F3, NCAM1, IGKV3-15, IGHV3-43, VCAM1, ITGA2B, PBK, FDCSP, MAGEB1, CD34, IL15, AFP, CCR7, SLURP1, TNFRSF13B,
LTBR, VEGFA, SERPINB6, CCL7, CD68, A2M, CDIPT, VWF, CCR3, POU2AF1, PIGA, CCL5, PTGDR2, CTSL, FLT3, CA2, GZMB, STX1B, RAG1, TLR3, SERPINA5, HPR, AKR1E2, IGLV2-23, FCRL5,
ARHGAP42, HP, TREML2, TNFRSF13C, TNFRSF10B, HLA-DQB3, CD6, CCL21, F7, CCL19, STX2, HDAC7, NANP, CR2, NRAS, IGHA1, LPO, IL31, GPAT3, ARG1, F12, KLK3, CD83, PPBP, CD200,
GOT2, IL27RA, MRC1, IGIP, SFTPA1, HLA-DQB1, CD1D, PMS1, MMAB, PAX5, LAG3, SAG, HMGA2, APOE, IRF4, WFDC2, NCR3, HBE1, HTRA1, IFNB1, SCRN3, COL7A1, FN1, CD2, CD247,
PTBP2, CD200R1, PIGG, TRIM46, SELE, SOS1, FER, MUC3A, CTSG, EIF3A, EPHA2, MUC5B, C8G, CXCL8, CEACAM5, ZNF296, CD37, IL9, IL4R, MDK, HLA-E, CFB, CD96, YBX2, LCK,
TAGLN, IL25, SELPLG, IRF5, CSF3, PRSS1, NOD2, FTH1, FOLR2, TSPAN3, ITGB2, CD48, CENPV, IL6R, LGALS3BP, ICOSLG, SEPSECS, MRAP, IL1R1, BCAS3, ASPN, HSPA4, PIDD1, GGT1, MUC2,
ZNF85, POLR1H, TGFB2, TNFRSF17, NEU2, MTSS1, HHAT, CCL13, ADAMTS13, TRIM21, CD248, POMC, FLT1, DHFR, PF4, HRAS, KNTC1, ITGB3, AQP4, H2AC20, H2AC18, H2AC19, SRRM1, F2, FTL,
STX1A, PVR, IL3, CD7, MUC16, IGHJ6, RNASE2, CDSN, RELB, MAP3K20, CILK1, ZAP70, NGF, DAND5, LY96, CP, PIGR, ZDHHC23, SDC1, CCR8, ICAM3, REV1, HLA-DQA2, MRPL12, B3GAT1,
SFTPA2, LAIR1, PLEKHG4, IL17RA, HSH2D, THPO, SERPINB8, ADRB1, CD63, LAT, CD81, IFNA6, HRH2, ADRB2, VSTM1, RAF1, IGHM, HLA-DQA1, HDAC11, SYT12, KLRK1, IFNA2, IL7, ITLN2, TOX,
EPHB4, PLG, HLA-DRB4, CCL8, GAST, KNG1, CD14, MADCAM1, SFTPD, KLKB1, POLQ, ID2, IL17RB, HSPG2, FUT4, ADGRG6, CHRNA1, MS4A1, MMP10, PLAT, PRKCH, PHF11, ING1, TNFSF8, MGAT3,
CCR9, ACP3, CD226, ERBB3, PFN2, ENG, CCL1, CMTM7, MSLN, TOMM40L, IFNA5, KCNH3, CARS1, LTB, FBXO8, LATS1, GAD1, HLA-DPA1, RGMA, DMBT1, IFNGR1, CD46, FOLH1, TES, ACE2,
HADH, ACE, ELANE, APP, CAMKV, RO60, TPI1, CXCL1, SIGLEC14, CPA6, PMEL, LYVE1, GYPA, IL22, TWSG1, MBL2, OSTC, CLPS, GLYR1, KDR, JRK, L1CAM, AIRE, VIL1, PNMA2,
KRTAP1-3, F5, IGHV1-69, CRLF2, SAMSN1, ZNF146, IFT122, ABHD2, TNFSF18, ENGASE, IL7R, PDZD2, CRNN, PIK3IP1, PCYT1A, CD209, CCL20, AGPS, TP53, GPA33, SST, ZFPM1, RPS19, IL1RAP, THBS3,
ARHGAP26, DAPP1, LDLRAD4, KPTN, AKT1, CD8A, IL17RD, CEACAM1, TXN, ENO1, RGS1, SIGLEC10, CD8B, NTRK1, MLN, SEPTIN4, PRMT2, HSPE1, ID3, MEF2C, HLA-DMA, BCL2, HDAC4, ITGB7

Gene set: igg immunoglobulin complex
A protein complex composed of two identical immunoglobulin heavy chains of an IgG isotype and two identical immunoglobulin light chains, held together by disulfide bonds. An IgG immunoglobulin complex may be embedded in the plasma membrane or present in the extracellular space, in mucosal areas or other tissues, or circulating in the blood or lymph. (Gene Ontology, GO_0071735)
